ZFP1 (ZFP1 zinc finger protein)
Homo sapiens, ChEA3 tissue library, upper GI

Content: genes co-expressed with the factor in samples of this tissue

Co-expressed genes (300):
MTRF1LP1, CHCHD2P3, TUBBP9, RP11-348H3.2, MTND1P15, RP1-140K8.2, RP11-366M4.17, RPL5P7, RP11-15B17.2, ZNRF2P2, MTND2P32, ZSCAN9, TTC31, KCNA5, TPTE2P1, RPS2P35, RPL21P112, RP11-1029F8.1, RP11-315D16.2, AMD1P3, CCT4P2, AC111200.2, ZNF603P, RPL23AP16, RP11-119F7.3,
RPL23AP93, CH17-431G21.1, NR1D2, RPA2, SEC31B, HCFC2, BDNF, CHCHD2P9, COQ5, CLEC2B, DNM1, HLA-DQB2, AC129778.2, HNRNPA1P6, EEF1AKMT3, C9orf40, CDC23, B9D1, KLF11, AC104451.2, CEP85, GPR63, CACHD1, TCF12, RP11-507K12.1,
RP11-576C12.1, MZT1, RP11-458I7.1, HMGN1P10, H3C6, RP11-48B14.1, ERLEC1, CEP78, SPOP, REV1, RPS23P2, NUP88, DCN, MRPL10, MTND6P3, ROBO2, AP000347.4, AC087650.1, TSPAN16, MTCL1, RP11-686D22.7, RPL18P11, DGKK, GLIS2, TRMT61B,
ZNF708, GSK3B, NPIPB6, TAMALIN, ZMAT4, SLC35D2, GPAT2, PPM1B, WDR73, FAM151B, RPL18AP7, RPL21P123, UBE2Q1, EZH1, RPL21P18, ORMDL2, TSC1, ITPK1, CEP63, ZNF532, C1orf115, RPL7AP66, PANK2, SYNRG, RPS4XP19,
CCNYL2, RPL3P6, HPS3, CYB5D2, CREB3L4, CPED1, MAP2K5, RPL39L, CSNK1G3, SLC25A33, AB019441.29, CH17-296N19.1, NACA2, HOXA5, HSD11B2, DNMBP, CEP120, PCDHGB8P, DZIP1, RBPMS2, RP11-359H3.1, NDUFAF4, RPL34P27, ZNF41, PSMC3IP,
RARS1, GAL3ST1, ANKRD39, DLX1, GGNBP1, RPL21P7, CRELD1, TFPT, CDK6, PRIMPOL, NR2F2, CORO7, RBM12B, GLRX2, NPHS1, ADAM28, SREK1IP1, SPINK13, MKNK1, SP3, DYDC1, MSL3, DNAJC28, TATDN2, NUP54,
METAP2, ZNF525, RP11-572P18.1, EEF1A1P12, VSX1, CHD9, CDC123, RPLP0P6, RP11-134K1.2, NLE1, SYCP2, DPY19L2P3, FANCI, NIPSNAP3B, RP11-51L5.2, LGR4, RCBTB1, B3GAT1, C2orf68, RPL9P25, FBXW10, IRGM, BRD1, RPL21P116, MEIS3,
CTC-559E9.6, L3MBTL4, RP11-627K11.1, KIAA1958, SENP1, VPS54, FAHD2CP, ZNF804A, CTD-2194F4.2, ISL2, AMZ2, RPP40, CFAP418, NDUFS1, STOML1, DZIP1L, RHOBTB3, TNS3, CTB-50L17.14, AC004824.1, AC004824.2, RPL35, NAP1L1P1, AC010980.2, NFIB,
RP11-564A8.4, SRSF1, RAP2A, PEA15, RPLP2, GTSE1, OTOG, SEMA3D, LILRA6, MEGF10, PIGL, SCNM1, NLGN4X, NDUFS3, SH2D1A, TMEM230, NDN, ZNF223, CRIPAK, AC016909.2, AC005722.4, RPS3A, H4C8, MAML1, PARP11,
RP11-254B13.4, BCL2L11, MAPK6P2, RASA1, RPL34P26, XXYLT1, NDUFA11, MYO1B, RP1-296G17.3, NSMCE1, RP5-1065J22.2, RPLP1P11, KIF20B, FYRD1, SEL1L2, GOT1L1, PIK3CA, CDCA3, MCM6, RPL7AP26, HSDL2, CCDC68, JAK1, EPN2, PTPN1,
TMEM117, MMP24, MCM10, FCF1P6, SLC17A7, CNRIP1, ZNF230, VN2R3P, AGAP4, NR1H3, NFRKB, RPL7P53, ADPRM, FPGT-TNNI3K, PAPSS1, SUCLG2P2, RAD9B, ISCA2, ZNF148, GMEB1, LGR6, ZNF80, WT1, CTC-451P13.1, PRKD3,
PARP6, CTC-550B14.1, MSL2, RPS7P11, KCNG2, GPSM1, OTUB1, LVRN, RP11-466F5.6, SEC23IP, LSM6, RPL10P14, TMEM167B, STMND1, PRAF2, PHF12, PKIG, CCDC62, CMTM6, CTDNEP1, REEP2, WDR62, ANKRD40, SH3BP5, PHF20L1
